Organism: Homo sapiens
Source: Harmonizome dataset Pathway Commons Protein-Protein Interactions
Set type: interacting protein
Association: protein-protein associations from low-throughput or high-throughput protein-protein interaction data
Measurement: association by data aggregation

Genes (295):
SGO2, APOA2, PTK2, F2, GABBR1, RANBP3, MUC13, HSPB1, TUBA1A, KRT17, TRIM29, MYL12A, IGHG2, RAB6A, EPB41L1, MYLK3, DGKG, RAC1, EGFR, PITPNB, SERPING1, KRT1, RAB12, SPTBN1, FASTKD4,
NCOA3, LAMP1, KRT16, AHSG, SLC25A3, UBB, ATXN10, RAB7A, SRP14, CSE1L, CDK1, SLC9A8, PLCB3, PHC3, TOMM70, FHL2, CAMTA1, APOC2, ATP1A1, CLCA2, HNRNPH1, CHKB, DNAJA3, CRB1, AP2B1,
EPCAM, RSU1, SLC25A5, APOE, CFB, EPHA2, CTNNA1, EPHB4, ILF3, KRT13, FLNB, IGKC, CBL, SPAST, CAND1, HSP90AB1, PLA2G4F, BPNT1, TFRC, CBLB, HNRNPK, PLEC, CDC45, ADD1, DMD,
ACTN4, STAT3, AP1B1, MIF, CLTA, CNOT1, IGDCC4, TOMM34, YWHAZ, HSPA9, HSPA5, KLK3, DCD, RAB5C, HLA-A, AP1M1, SRC, PXN, SORBS3, PHACTR4, TUBB, EIF2B3, PRKCD, SLA2, SLC3A2,
PPBP, CLTC, PCED1B, RESF1, GPA33, FGA, IGF2BP2, H2BC7, ZNF232, CFD, PRSS3, EFNB1, NPM1, IQGAP1, ATP2A2, PDCD10, KIAA0232, KRT14, FCHO2, KRT6A, KRAS, SPTAN1, GSN, EZR, CROT,
HNRNPF, MCAM, CTNND1, SCN5A, RDX, TTN, PLG, GCN1, SLC25A11, ATP1B3, SDCBP, ITGA6, APOA1, MYL4, LRRC59, ITGA2, MYO1A, SHC1, YWHAQ, AP2A2, FN1, JARID2, FLNA, XPOT, AGA,
DERL1, YWHAE, TSC22D1, ALB, ITGB1, CAMK2G, APOA4, SLC2A3, NLRC4, CD63, CST3, PF4V1, PTGES2, RHOB, RRAS, TXN, WASHC4, ITGAV, UBQLN2, AGR2, SPATA31A7, F7, ANXA1, IWS1, ENO1,
KCNMA1, PTK2B, DNAJA2, HP, MIA2, TTPAL, TIAM1, CAPZB, YES1, ATP5F1B, PRKDC, KRT6B, TRAPPC11, ZNF292, ITGB4, THRAP3, KPNB1, FYN, TTR, AKT1, ERBB2, BCAR1, NPHS1, ITGB5, PLAG1,
MYL6, MOGS, DTYMK, KRT5, LAT, SLC2A14, SH3BP5, HSPA8, QTRT2, PEX19, EEF1A1, PALB2, SLC7A1, BCAR3, CABLES1, CDC42, CKAP4, PTTG1IP, SYNGR2, RANBP2, ST13, SACS, S100A11, TLN2, CD44,
OR8D2, KRT9, CST4, PCDH1, SLC25A13, EHD1, GRAP2, DNAJA1, OR2T6, GARIN5B, SLC1A5, GJC2, MAPRE1, DDB1, GRB2, LPCAT2, ANXA2, ARHGEF10L, OR3A2, EIF3M, MYL6B, PDE4B, SETX, CAV1, RAB15,
AMPD3, SFN, UBC, H1-4, FLNC, APOC3, HSPA1B, HPX, CFH, GET3, AP4E1, IGHG1, RAB14, ST14, RAC2, RAB1A, APOC1, CSTA, TNK2, PDZRN4, ADRA1B, PIP, RYR2, COBLL1, ITIH1,
OBSL1, PKP2, ATM, KRT10, DNM2, SCAF1, RLF, SLC2A1, LDB3, CEP44, CACNA1I, EXOC6, ITGA3, HSPD1, MSN, PEG3, DSTN, GFAP, DICER1, CD9

Gene list: CDCP1
CUB domain containing protein 1. This gene encodes a transmembrane protein which contains three extracellular CUB domains and acts as a substrate for Src family kinases. The protein plays a role in the tyrosine phosphorylation-dependent regulation of cellular events that are involved in tumor invasion and metastasis. Alternative splicing results in multiple transcript variants of this gene. [provided by RefSeq, May 2013] (NCBI Entrez Gene Database, 64866)
Link: http://www.ncbi.nlm.nih.gov/gene/64866
